Phenotype: small molecule transport: decreased (heme)
Species: Saccharomyces cerevisiae S288C
Database: Saccharomyces Genome Database phenotype annotations
Parent terms: is a small molecule transport: decreased

Genes whose perturbation gives this phenotype (1):
- MGM1 (dynamin-related GTPase MGM1): null, classical genetics, marked defect; >50% reduction in HS1 heme loading PMID:32265272
